# childhood hypophosphatasia

Organism: Xenopus laevis
Source: Alliance of Genome Resources disease annotations
Evidence codes: IEA electronic annotation

A hypophosphatasia that has material basis in an autosomal recessive mutation of the ALPL gene on chromosome 1p36.12.

Associated genes (2):
- alpl.L (alkaline phosphatase, liver/bone/kidney L homeolog): implicated via orthology, IEA based on ALPL (Hsa)
- alpl.S (alkaline phosphatase, liver/bone/kidney S homeolog): implicated via orthology, IEA based on ALPL (Hsa)

Identifier: DOID:0110915
Synonyms: hypophospatasia, childhood
Parent terms: is a hypophosphatasia
